microRNA: cfa-miR-8870
Species: Canis lupus familiaris
Database: miRDB v6.0
Method: targets predicted by MirTarget, scored from 50 to 100; a score above 80 is most likely real

Predicted targets, score 80 to 90 (35):
ZNF827, GALNT11, ITK, CHST10, FSCN3, EMILIN3, SRD5A2, SPRY2, LRRTM3, GPR161, PNPLA8, ESCO2, MAN1C1, NECAB3, ACACA, LSM1, MLLT6, DHX15, HEYL, TMEM278, SV2C, RBFOX2, RND1, CNOT9, PHF24,
EEF2, CHSY1, SLA2, CCDC137, AKAP10, CDK20, ZFP1, NAPG, MYL10, SEC24A

Predicted targets, score 90 to 100 (10):
DCUN1D1, IL20RB, LBH, NTRK2, PTAFR, RALGPS1, RGSL1, RIMBP2, RNF7, SERINC5

Transcript models since retired from RefSeq, score 80 or more (78):
XM_005629696 XM_005634849 XM_014109771 XM_005622399 XM_547027 XM_014109774 XM_014110429 XM_014112248 XM_014106689 XM_014111398 XM_005631035 XM_014109773 XM_005624780 XM_014115118 XM_538469 XM_005625914 XM_005631036 XM_005624782 XM_544931 XM_014118986 XM_014118991 XM_005634850 XM_545211 XM_014114010 XM_005624779
XM_005634943 XM_014118987 XM_014107860 XM_014109892 XM_005626062 XM_014120324 XM_014118981 XM_014120326 XM_014117291 XM_005632281 XM_005617708 XM_005631033 XM_005629697 XM_014117374 XM_014107252 XM_014117375 XM_014120327 XM_005631031 XM_005625916 XM_005629698 XM_014118983 XM_005631030 XM_014106697 XM_005631032 XM_014117377
XM_005634473 XM_014117379 XM_014113674 XM_005616833 XM_005621282 XM_014120322 XM_005632282 XM_547479 XM_014117378 XM_014118988 XM_014120325 XM_014106768 XM_005628524 XM_005625915 XM_546859 XM_014119521 XM_014117376 XM_014122479 XM_014120321 XM_014118984 XM_014107482 XM_014120323 XM_005631034 XM_014118990 XM_014118989
XM_005629695 XM_848558 XM_014118985
